Sertoli cell proliferation
Rattus norvegicus, Gene Ontology annotations

The multiplication or reproduction of Sertoli cells, resulting in the expansion of the Sertoli cell population. A Sertoli cell is a supporting cell projecting inward from the basement membrane of seminiferous tubules.

Identifier: GO:0060011
Parent terms: is a epithelial cell proliferation; part of male gonad development
Aspect: biological process
Evidence codes: IEA electronic annotation; IMP mutant phenotype; ISO sequence orthology

Genes annotated directly (2):
- Esr1 (estrogen receptor 1): involved in, IMP PMID:17928626; IEA
- Esr2 (estrogen receptor 2): involved in, IMP PMID:17928626; IEA

Genes annotated directly: acts upstream of or within, ISO (5):
- Fshr (follicle stimulating hormone receptor)
- Fshb (follicle stimulating hormone subunit beta)
- Bax (BCL2 associated X, apoptosis regulator)
- Acvr2a (activin A receptor type 2A)
- Bcl2l2 (Bcl2-like 2)
